microRNA set: extrinsic component of plasma membrane
Species: Homo sapiens
Database: miEAA, miRPathDB GO Cellular component mature

microRNAs (6):
- hsa-miR-193b-3p
- hsa-miR-199a-5p
- hsa-miR-200b-3p
- hsa-miR-221-3p
- hsa-miR-30a-5p
- hsa-miR-6816-3p
